microRNA set: GO0034144 negative regulation of toll like receptor 4 signaling pathway
Species: Homo sapiens
Database: miEAA, miRWalk GO mature

microRNAs (8):
- hsa-miR-125a-5p
- hsa-miR-125b-5p
- hsa-miR-21-5p
- hsa-miR-222-3p
- hsa-miR-24-3p
- hsa-miR-26b-5p
- hsa-miR-29a-3p
- hsa-miR-335-5p
